Organism: Homo sapiens
Source: Enrichr library Reactome 2022
Set type: genes taking part in a curated pathway
Resource: https://reactome.org/download-data

Genes (89):
NUP58 PFKP NUP188 TAC4 NUP155 PFKL HOOK3 BPGM NUP205 SLC25A12 GNPDA1 RNASE7 G6PC2 GAPDHS ENO1 SLC37A4 NUP85 MDH1 POM121 NUP42 AAAS PPP2R1A NUP98 PRKACB NDC1
PGM2L1 NUP37 PCK1 PFKFB3 NUP88 ENO2 ALDOC G6PC3 SEC13 NUP54 NUP35 MAP4K2 NUP50 NUP107 ENO3 SLC25A11 HOOK2 NUP160 SLC37A2 PGAM4 NUP43 MDH2 PROC SLC25A13 LOC112694756
PRKACG PGK1 SEH1L PKM ADPGK NUP153 NUP210 PPP2CA NUP62 PFKM PPP2CB PCK2 GOLT1A POM121C PFKFB2 SLC37A1 PRKCA GNPDA2 PGP G6PC1 PGAM2 PPP2R5D GOT2 ALDOB PFKFB1
TPR PCNX4 NUP133 PFKFB4 FBP1 NUP214 MAP4K5 NUP93 SLC25A1 PPP2R1B TPI1 RANBP2 SLC25A10 PKLR

Set: Glucose Metabolism R-HSA-70326
